Set: MP_ABNORMAL_SEMINAL_VESICLE_EPITHELIUM_MORPHOLOGY
Species: Mus musculus
Database: MSigDB 2026.2.Mm, Mammalian Phenotype Ontology
Description: any structural anomaly of the pseudostratified columnar epithelium that lines the seminal vesicles and consists of tall, non-ciliated columnar cells and short, rounded basal cells that rest on the basal lamina; polarized columnar cells show features typical of secretory epithelium, including a well-developed Golgi complex, abundant rough endoplasmic reticulum, numerous mitochondria, and apical secretory vesicles; basal cells are the stem cells from which the columnar cells are derived
Exact source: MP:0013899

Members (5):
- Bhlha15 (basic helix-loop-helix family, member a15)
- Gdf7 (growth differentiation factor 7)
- Herc6 (hect domain and RLD 6)
- Serpine2 (serine (or cysteine) peptidase inhibitor, clade E, member 2)
- Upk1a (uroplakin 1A)
